# leukocyte disease

Organism: Homo sapiens
Source: Rat Genome Database disease ontology annotations
Further genes annotated only to more specific terms: 566
Evidence codes: EXP inferred from experiment

A hematopoietic system disease that is located in white blood cells.

Genes annotated directly (3):
- FAS (Fas cell surface death receptor): EXP from CTD PMID:38555047
- PLG (plasminogen): EXP from CTD PMID:30213540
- ITGB2 (integrin subunit beta 2): EXP from CTD PMID:2880869

Identifier: DOID:9500
Synonyms: leukocyte disorder; leukocyte disorders
Parent terms: is a hematopoietic system disease
Child terms with annotated genes: immunodeficiency 108 (1); hereditary neutrophilia (1); immunodeficiency 7 (1); immunodeficiency 32B (1); leukostasis (5); phagocyte bactericidal dysfunction (58); mastocytosis (9); leukopenia (131); follicular dendritic cell sarcoma (1); leukocyte adhesion deficiency (3); B-cell lymphoma (341); dendritic cell sarcoma (1); infectious mononucleosis (8); Specific Granule Deficiency (2); Leukocytosis (29); Eosinophilia (64); Monocyte Esterase Deficiency (1); T-Cell OKT4 Deficiency (1); Lazy Leukocyte Syndrome (1); Presentey Anomaly (1); Cd4+ Lymphocyte Deficiency (1); Neurodevelopmental Disorder with Facial Dysmorphism, Absent Language, and Pseudo-Pelger-Huet Anomaly (1); ichthyosis, leukocyte vacuoles, alopecia, and sclerosing cholangitis (1); Pelger-Huet anomaly (2)
